Organism: Drosophila melanogaster
Source: Alliance of Genome Resources curated wild-type expression

Genes expressed here (1):
- wg (wingless): (pupal stage, immunohistochemistry) PMID:21690416

Further genes annotated to more specific terms (1):
esg

Structure: anterior dorsal histoblast nest abdominal
Bilaterally-paired histoblast nest found in the epidermis of abdominal segments 1-7. This nest is found in an anterior dorsal position and contains approximately 15 cells.
Identifier: FBbt:00001792
Parent terms: is a dorsal histoblast nest abdominal
Child terms with annotated genes: anterior dorsal histoblast nest abdominal 6 (1); anterior dorsal histoblast nest abdominal 7 (1)
